# carbohydrate catabolic process (GO:0016052)

Organism: Drosophila melanogaster
Source: FlyEnrichr library GO Biological Process 2018
Set type: genes annotated to a Gene Ontology biological process

Genes (31):
CG2964, Hex-t1, Mal-A6, Pfrx, Hex-A, Pfk, PyK, CG9010, CG11249, Mal-A1, Ald1, Mal-B2, Tpi, Mal-A8, Mal-A3, Hex-C, Pgi, Gapdh1, Pgk, Mal-A2, Mal-A5, CG12229, Dera, Mal-A4, CG7069,
Hex-t2, Mal-A7, CG7362, Mal-B1, CG9961, Gapdh2
